GO0004784 superoxide dismutase activity
Homo sapiens, miEAA, miRWalk GO mature

microRNAs (10):
hsa-miR-342-3p, hsa-miR-484, hsa-miR-17-3p, hsa-miR-21-5p, hsa-miR-197-3p, hsa-miR-377-3p, hsa-miR-30a-5p, hsa-miR-222-3p, hsa-miR-769-3p, hsa-miR-378a-3p
